PD121172
Homo sapiens, Probes & Drugs

Targets (5):
- CAWG_05553: cellular pActivity 6.12
- RORC (RAR related orphan receptor C): biochemical pActivity 5.9
- SKA: biochemical pActivity 5.93
- HSP90AA1 (heat shock protein 90 alpha family class A member 1): biochemical pActivity 5.42
- PF3D7_1443900: biochemical pActivity 5.14
